Organism: Mus musculus
Source: singleCellBase
Tissue: Muscle

Markers, PMID 33148801 (2):
- Myh3 (myosin, heavy polypeptide 3, skeletal muscle, embryonic)
- Myh8 (myosin, heavy polypeptide 8, skeletal muscle, perinatal)

Cell type: Regmyon, Muscle
Papers: Degenerative and regenerative pathways underlying Duchenne muscular dystrophy revealed by single-nucleus RNA sequencing
